GO term: hydrogen:quinone oxidoreductase activity
Species: Escherichia coli K-12
Database: Gene Ontology annotations
Description: Catalysis of the reaction: H(2) + menaquinone = reduced menaquinone.
Identifier: GO:0047067
Parent terms: is a oxidoreductase activity, acting on hydrogen as donor, with a quinone or similar compound as acceptor
Aspect: molecular function
Evidence codes: EXP inferred from experiment

Genes annotated directly (1):
- hybA (hydrogenase 2): enables, EXP PMID:25368299
